Organism: Homo sapiens
Source: miEAA, miRTarBase mature

microRNAs (3):
hsa-miR-23a-3p, hsa-miR-200c-3p, hsa-miR-338-5p

microRNA set: LPAR1
